microRNA: hsa-miR-362-5p
Species: Homo sapiens
Database: ENCORI (starBase), predicted sites supported by Argonaute CLIP-seq

Targets (924):
AAK1, AASDHPPT, ABCE1, ABCG1, ABI2, ABL1, ABL2, ABLIM1, AC005324.3, AC008695.1, AC015813.2, AC131160.1, ACACA, ACKR3, ACSL1, ACSL6, ACTR3, ADH5, ADIPOR2, ADORA2B, ADPGK, AEBP2, AGPS, AHCYL1, AHR,
AK3, AK4, AKAP13, AKT3, ALDH1A3, ALG13, AMMECR1, AMMECR1L, AMOT, ANAPC13, ANKRD17, ANKRD40, ANKRD50, ANKRD52, ANPEP, ANTXR1, AP3M1, APPBP2, AREL1, ARF6, ARFGEF2, ARHGAP32, ARHGEF12, ARID3B, ARID5B,
ARNT2, ARPC2, ARPP19, ARRDC1, ASF1B, ASXL1, ATF1, ATL3, ATP2B4, ATP5F1E, ATP9A, ATXN1L, AVL9, B3GALNT2, B4GALT1, B4GALT5, B4GALT6, BAALC, BAMBI, BCAP29, BCAS2, BCAT1, BCAT2, BCL2L11, BCL9L,
BHLHE40, BIRC2, BLTP3A, BMPR1A, BMPR2, BPNT2, BTBD1, BX470111.1, C11orf87, C12orf76, C1orf198, C5orf15, C6orf120, C6orf89, C8orf33, C9orf40, CACNB4, CACUL1, CADM2, CALCRL, CALM1, CALU, CAMSAP2, CAPRIN1, CAPRIN2,
CAPZA1, CARNMT1, CASP2, CASZ1, CBL, CBR4, CCDC117, CCDC43, CCDC88A, CCNC, CCND2, CCND3, CCNL1, CCNT1, CCSAP, CD164, CD276, CD2AP, CD59, CDC27, CDC42BPA, CDK19, CDK2, CDK2AP1, CENPN,
CEP41, CEP55, CEP97, CFAP97, CFL2, CGA, CGN, CHAC1, CHD1, CHIC1, CHIC2, CHMP2B, CHSY1, CHURC1, CIAO2A, CIT, CLDN12, CLIC4, CMC4, CMIP, CMPK1, CNDP1, CNEP1R1, CNOT11, CNOT6,
CNOT6L, COG2, COL1A2, COLGALT1, COMMD6, CORO2B, COX10, CPD, CPEB4, CPSF2, CPXM2, CREB3L2, CREBZF, CREG1, CS, CTBP1, CTCF, CTDSP2, CTNNBIP1, CTSL, CYBRD1, CYLD, CYRIB, DAZAP2, DCAF10,
DCAF7, DCAF8, DCP1A, DCP2, DCTN1, DCTN2, DCTN5, DCUN1D1, DCUN1D3, DDAH1, DDX3X, DENND4B, DENND6A, DGCR8, DIAPH1, DIO2, DKC1, DKK1, DLG2, DNAAF9, DNAJB1, DNAJB12, DNAJB14, DOCK5, DPP8,
DSC2, DUS4L-BCAP29, DUSP1, DVL3, DYNC1H1, DZIP3, E2F6, EDC3, EDEM1, EDEM3, EEA1, EFNA3, EHD2, EIF2S1, EIF2S2, EIF3A, EIF4EBP2, EIF4ENIF1, EML1, EMP1, ENAH, EP300, EPB41, EPDR1, EPM2AIP1,
ERBB3, ERBB4, ERGIC2, ERMP1, ERO1A, ERRFI1, ESYT2, ETF1, F11R, FADS1, FAF2, FAM107B, FAM117B, FAM168A, FAM171A1, FAM20B, FAM222B, FAM234B, FBXL12, FBXL18, FBXL5, FBXO10, FBXO22, FBXO28, FBXO34,
FBXO42, FBXO45, FBXW4, FGFR1OP2, FJX1, FKBP3, FKTN, FMNL3, FNBP1L, FOXC1, FOXK1, FOXO1, FOXP1, FRMD6, FRMD8, FZD5, G0S2, G3BP1, GABRA4, GADD45A, GALNT1, GANAB, GID8, GIT1, GK5,
GLYR1, GNA13, GNS, GOLGB1, GOLT1B, GOT1, GPM6B, GPR180, GRAMD2B, GRINA, GRPEL2, GSE1, GSPT1, GSR, GSTK1, GTF3C4, GULP1, H2AX, HACD3, HCCS, HCFC1, HDAC2, HINFP, HIPK1, HIVEP2,
HK2, HLF, HLTF, HMGA2, HMGCS1, HMGN3, HNF4A, HNRNPA2B1, HNRNPC, HNRNPDL, HNRNPH2, HOXA3, HOXB7, HOXD3, HSP90AA1, HSPA4L, HSPH1, HUWE1, ICMT, IDH1, IFNAR1, IGF1, IGF1R, IGFBP5, IGSF3,
IKZF2, IL6ST, ILF3, INKA2, INO80D, INTS2, IPO9, IQGAP1, IREB2, IRS1, ITGA5, ITGA6, ITGB1, ITPRIPL2, IVNS1ABP, JAM3, JAZF1, JMY, KANSL3, KBTBD7, KCNC4, KCTD12, KCTD20, KDELR2, KDM2A,
KIAA0232, KIAA0513, KIAA1549L, KIDINS220, KIF21A, KLF11, KLHL21, KLHL28, KMT2C, KPNA6, KRR1, L3MBTL2, LAP3, LARP1, LARP4, LARP4B, LBR, LCLAT1, LCP1, LDHA, LIFR, LIMCH1, LIN7C, LIPA, LMBR1,
LONRF2, LPAR1, LPGAT1, LPL, LPP, LRP6, LRPAP1, LRRC58, LRRC59, LRRN1, LTAP1, LTBP2, LTBR, LTN1, LUC7L3, LYN, LYRM1, LYRM2, LYRM7, LYSMD3, MADD, MAGEF1, MAP2K1, MAP2K4, MAP3K1,
MAP3K21, MAP4, MAP4K4, MAP6D1, MARCHF5, MBLAC2, MBNL1, MBTPS1, MCL1, MCOLN1, MCU, MED28, MED6, MEF2C, MESD, METRNL, MEX3A, MFN2, MGAT4A, MIB1, MIDN, MIER3, MIMS2, MKX, MLEC,
MMAB, MMP15, MOB4, MON2, MORF4L2, MORN4, MPZL1, MRFAP1L1, MRPL21, MRPL35, MSH6, MTAP, MTDH, MTHFD2, MTMR6, MTMR9, MTURN, MTUS1, MXI1, MXRA5, MYCBP2, MYO10, MYO1C, MYO1E, MYO5A,
MYO6, MYRF, MZT1, N4BP2L2, NAP1L1, NCBP2, NCOA2, NCOA6, NDC1, NDFIP2, NDRG2, NDUFB2, NECTIN2, NEGR1, NEMP1, NEO1, NEXMIF, NFAT5, NFE2L2, NFIL3, NFIX, NFKB2, NHLRC3, NIP7, NIPA1,
NKX3-1, NOL6, NPEPPS, NPR3, NR2F2, NR3C1, NRIP1, NRP1, NSD2, NTRK2, NUP155, NUP210, NUP58, OAT, OGFRL1, OMA1, OPN3, OSBPL9, PABPC4, PAFAH1B1, PAIP1, PALLD, PALS1, PAM, PANK3,
PARD6B, PARP1, PCDHA1, PCDHA10, PCDHA11, PCDHA12, PCDHA13, PCDHA2, PCDHA3, PCDHA4, PCDHA5, PCDHA6, PCDHA7, PCDHA8, PCDHA9, PCDHAC1, PCDHAC2, PCGF5, PDCD7, PDE5A, PDHX, PDLIM3, PDLIM5, PEDS1, PEG10,
PGAP3, PGM2L1, PHF21A, PHF6, PHLDA1, PIAS2, PICALM, PIGH, PKN2, PLAGL2, PLEKHG3, PLP1, PLXNA1, PLXNA2, PNN, POGLUT3, POGZ, POLK, POLR1F, POLR2D, POLR3D, POLR3G, POU2F1, PPARA, PPFIA1,
PPIC, PPIG, PPP1CB, PPP1R12C, PPP1R14C, PPP1R15B, PPP1R2, PPP2CA, PRAG1, PRDM2, PRDM4, PRDX3, PREP, PREPL, PRKACB, PRKAG2, PRKCA, PRKCE, PRKD3, PROSER1, PROX1, PRPS2, PRRX1, PSD3, PSMD6,
PTAR1, PTBP3, PTGFRN, PTPN11, PTPRG, PTPRJ, PURA, QKI, QSOX1, QSOX2, R3HDM2, RAB10, RAB11FIP1, RAB11FIP2, RAB11FIP4, RAB14, RAB22A, RAB31, RAB3B, RAB6B, RACK1, RAD18, RALGAPB, RAP1GAP2, RAPGEF6,
RAPH1, RB1CC1, RBFOX1, RBM12, RBM25, RBM39, RBSN, RC3H1, RCC2, RDH11, RDX, RELL1, REV3L, RFX4, RGS7BP, RHOBTB3, RHOC, RICTOR, RIMS4, RIOK3, RIT1, RNF11, RNF144B, RNF145, RNF146,
RNF19A, ROCK2, RPL27A, RPS6KA3, RRP15, RRP36, RSBN1, RSRC2, RTL6, RUNX1, S100A10, S100PBP, SACM1L, SAMD4A, SAP130, SATB1, SATB2, SCAMP5, SCD, SCRN1, SDE2, SEC16A, SEC61A1, SELENOI, SEMA6D,
SEPTIN10, SEPTIN11, SEPTIN4, SEPTIN8, SERBP1, SERINC3, SERTAD2, SERTAD4, SET, SF3A1, SFXN4, SGCA, SH2B3, SH3BP2, SH3PXD2A, SHISA2, SHOC2, SIPA1L3, SIRPA, SKP1, SLC11A2, SLC16A1, SLC16A7, SLC19A2, SLC22A23,
SLC25A25, SLC25A36, SLC26A2, SLC29A2, SLC2A1, SLC2A13, SLC35A1, SLC35E1, SLC38A1, SLC39A10, SLC48A1, SLC4A4, SLC4A7, SLC5A3, SLC66A3, SLC71A2, SLC7A1, SLC7A11, SLC7A5, SLITRK5, SMAD1, SMAD3, SMAD5, SMARCC1, SMC1A,
SMC4, SMG1, SMPD1, SMS, SMYD2, SNAP29, SNIP1, SNRPE, SNX30, SOBP, SORBS1, SOX4, SOX6, SPARC, SPATA2, SPATS2L, SPOCK2, SPOPL, SPRTN, SPTLC1, SPTLC2, SPTY2D1, SREK1, SRPK1, SRPRA,
SRSF1, SRSF2, SSR1, SSR3, SSRP1, SSX2IP, ST6GAL1, ST8SIA4, STAG2, STARD4, STAT1, STAU1, STEAP1, STEAP2, STK26, STK4, STK40, STRN3, STX6, SUB1, SULF1, SULT4A1, SUMO3, SUZ12, SV2B,
SVIP, SYNJ2, TAB2, TAB3, TACC1, TAF11, TAF2, TAF5L, TAOK1, TAX1BP1, TBC1D13, TBC1D14, TBC1D4, TBC1D5, TBL1XR1, TCAIM, TCEA1, TCEAL8, TCEAL9, TCF3, TCIM, TEAD1, TECRL, TENT5A, TET3,
TEX261, TFAM, TFDP1, THRB, THY1, TIAL1, TIMP2, TJP1, TLCD3A, TLE4, TM2D2, TM7SF3, TMBIM1, TMBIM4, TMBIM6, TMEM115, TMEM138, TMEM14C, TMEM167A, TMEM170B, TMEM230, TMEM237, TMEM245, TMEM248, TMEM43,
TMEM47, TMTC3, TNFAIP2, TNFRSF10B, TNKS2, TNPO1, TNS1, TOB2, TOMM20, TOP1, TOR1AIP1, TOR1B, TP53BP2, TPD52L2, TPM3, TPRG1L, TRAF6, TRAK2, TRAM2, TRAPPC6B, TRIM3, TRIM9, TRPS1, TSC22D3, TULP4,
TVP23B, TWF1, TXNIP, TXNRD1, TYMS, TYW1, UBA52, UBA6, UBALD1, UBE2D3, UBE2K, UBE2Q2, UBE2V2, UBFD1, UBN1, UBQLN2, UFL1, UHMK1, UIMC1, UMAD1, UNC119B, UNC13A, UPF3B, URGCP, USF3,
USO1, USP28, USP3, USP33, USP48, USP7, USP9X, VAMP4, VANGL2, VASH2, VAT1, VCF1, VGLL3, VGLL4, VMA12, VTA1, VTI1B, WAC, WDFY1, WDHD1, WDR17, WDR59, WNT5A, WSB2, XIAP,
XPO4, XPO6, XRCC2, XYLT1, YAP1, YOD1, YTHDF3, YWHAG, ZBTB10, ZBTB11, ZBTB18, ZBTB20, ZBTB34, ZBTB38, ZBTB7A, ZC3H12C, ZC3H7A, ZC3HAV1, ZCCHC14, ZCCHC24, ZDHHC20, ZDHHC7, ZFHX3, ZFYVE16, ZKSCAN1,
ZMAT3, ZNF106, ZNF12, ZNF146, ZNF148, ZNF197, ZNF266, ZNF286A, ZNF322, ZNF326, ZNF346, ZNF445, ZNF451, ZNF460, ZNF543, ZNF562, ZNF664, ZNF672, ZNF678, ZNF718, ZNF770, ZNF792, ZNF805, ZNFX1
